Zfp764 (zinc finger protein 764)
Mus musculus, RegNetwork

Targets (2):
- Irf5 (interferon regulatory factor 5)
- Nfe2 (nuclear factor, erythroid derived 2)
